MP:0002581 abnormal ileum morphology
Mus musculus, Enrichr library MGI Mammalian Phenotype 2017

Set type: genes associated with a phenotype

Genes (9):
- Bcr (BCR activator of RhoGEF and GTPase)
- Clcn3 (chloride channel, voltage-sensitive 3)
- Ctsd (cathepsin D)
- Epcam (epithelial cell adhesion molecule)
- Fermt1 (fermitin family member 1)
- Inpp5d (inositol polyphosphate-5-phosphatase D)
- Nkx2-3 (NK2 homeobox 3)
- Ptk6 (PTK6 protein tyrosine kinase 6)
- Txnip (thioredoxin interacting protein)
